microRNA set: phenylketonuria
Species: Mus musculus
Database: miEAA, MNDR mature

microRNAs (5):
- mmu-miR-208a-3p
- mmu-miR-216b-5p
- mmu-miR-450b-5p
- mmu-miR-463-5p
- mmu-miR-669c-5p
